microRNA set: IKZF4
Species: Homo sapiens
Database: miEAA, NPInter mature

microRNAs (6):
- hsa-miR-186-3p
- hsa-miR-30b-3p
- hsa-miR-363-3p
- hsa-miR-299-3p
- hsa-miR-16-1-3p
- hsa-miR-4311
